Gene signatures from one study
Organism: Homo sapiens
Source: MSigDB 2026.2.Hs, vaccine response
Publication: Anderson J et al., PMID 29535712

Systems biology approaches have recently provided new insights into the mechanisms of action of human vaccines and adjuvants. Here, we investigated early transcriptional signatures induced in whole blood of healthy subjects following vaccination with a recombinant HIV-1 envelope glycoprotein subunit CN54gp140 adjuvanted with the TLR4 agonist glucopyranosyl lipid adjuvant-aqueous formulation (GLA-AF) and correlated signatures to CN54gp140-specific serum antibody responses. Fourteen healthy volunteers aged 18-45 years were immunized intramuscularly three times at 1-month intervals and whole blood samples were collected at baseline, 6 h, and 1, 3, and 7 days post first immunization. Subtle changes in the transcriptomic profiles were observed following immunization, ranging from over 300 differentially expressed genes (DEGs) at day 1 to nearly 100 DEGs at day 7 following immunization. Functional pathway analysis revealed blood transcription modules (BTMs) related to general cell cycle activation, and innate immune cell activation at early time points, as well as BTMs related to T cells and B cell activation at the later time points post-immunization. Diverse CN54gp140-specific serum antibody responses of the subjects enabled their categorization into high or low responders, at early ( dim NK cells in the majority of vaccines 14 days after vaccination as compared with the baseline. These results emphasize the utility of a systems biology approach to enhance our understanding on the mechanisms of action of TLR4 adjuvanted human vaccines.

ANDERSON_BLOOD_CN54GP140_ADJUVANTED_WITH_GLA_AF_AGE_18_45YO_1DY_DN
Genes down-regulated in blood 1d vs 0hr in adults (18-45) after exposure to CN54gp140 adjuvanted with GLA-AF , time point 1D , administered i.m. Source: Suppl Table 2.
85 genes: ACD, ACLY, ACO2, ACTB, ADD1, AFF4, ANTXR2, ARAP1, ARF1, ARF3, ARHGAP1, ARHGAP30, ARID3A, ARPC4, ATP6AP1, ATP6V1B2, BABAM2, BANP, CACNA1S, CAP1, CBL, CLASP1, CREBBP, CTCF, DPEP2, DPF2, DPP8, DVL3, FBXL18, FLII, FOXJ3, FRA10AC1, GALNT10, GBA1, GRK2, GRK6, HARS2, HGS, HNRNPK, IDH3B, KAT6A, KMT2D, LAMP1, LAPTM5, LASP1, MAP7D1, MAST3, MIDEAS, MSN, MTMR3, MYH9, NDRG3, PGD, PPP1CA, PRRC2C, RAB5B, RABGEF1, RALY, RASSF5, RCSD1, RIC8A, SAP130, SEC16A, SEC23B, SF3B2, SH2D3C, SON, SORL1, SPEN, SRRM1, STK24, STK4, STX2, TAF4, TBC1D22A, UBA1, UPF1, VPS8, WAS, WDR1, WLS, YWHAZ, ZAN, ZNF106, ZNF341

ANDERSON_BLOOD_CN54GP140_ADJUVANTED_WITH_GLA_AF_AGE_18_45YO_1DY_UP
Genes up-regulated in blood 1d vs 0hr in adults (18-45) after exposure to CN54gp140 adjuvanted with GLA-AF , time point 1D , administered i.m. Source: Suppl Table 2.
86 genes: ADRA2C, AMY1B, ARLN, ARTN, ATAD1, ATP11C, BANF2, BMP8B, BOLA2, BRIX1, CAMK1G, CAMK2A, CAPZA1, CASTOR1, CD48, CRB3, CSNK1G1, EID3, ENSA, FAM162A, FAM89A, FSTL4, FUT8-AS1, GCLM, GIMAP2, GOLGA6L7, GUCA2A, H3-4, HBE1, HCN2, HLA-C, HS3ST6, IER3IP1, IFT70A, IGFBP1, IL17REL, ING3, ITM2B, KCTD7, KRT75, KRTAP10-2, LINC01618, MAPK8IP2, MIR488, MRPL15, MTX2, NALF2, NR2F2, NRSN2, OR52D1, PCYOX1, PHLDB1, PKP2, PLA2G3, PRDX4, PRKACG, QNG1, RASSF6, RBMX2, RFX4, RNASEH2B, RNF7, RPS18, RUNX1T1, RXRG, SCGN, SIGLEC6, SMIM30, SNORD13, SNORD3D, SNTA1, SNX14, SOD2-OT1, SPINK2, SRGAP2C, STAR, SUMO1, SYP, TAFAZZIN, TMEM106B, TMEM191A, TMEM70, TMSB4X, ZNF160, ZNF320, ZNF93

ANDERSON_BLOOD_CN54GP140_ADJUVANTED_WITH_GLA_AF_AGE_18_45YO_3DY_DN
Genes down-regulated in blood 3d vs 0hr in adults (18-45) after exposure to CN54gp140 adjuvanted with GLA-AF , time point 3D , administered i.m. Source: Suppl Table 2.
34 genes: ATP6V1A, TTI2, RAI2, PSMD13, TRIM63, WAS, MAPRE1, DNTTIP1, CHMP2A, DNAJB12, ARPC1B, MAEA, SCAND1, RAB7A, AFF4, ZNG1F, ZAN, PARN, TMLHE, ACTG1, NUDT5, PGAM1, HBP1, WLS, PPP1CA, ATG4B, S100A4, OSTF1, PSMC1, ARAP3, DPEP2, KCTD2, CORO1A, AMDHD2

ANDERSON_BLOOD_CN54GP140_ADJUVANTED_WITH_GLA_AF_AGE_18_45YO_3DY_UP
Genes up-regulated in blood 3d vs 0hr in adults (18-45) after exposure to CN54gp140 adjuvanted with GLA-AF , time point 3D , administered i.m. Source: Suppl Table 2.
40 genes: XRCC3, TMEM70, ZNF93, ING3, BCAN, LINC01618, HBE1, ZNF320, IGFBP1, RNU4-2, CASTOR1, IFT70A, BMP8B, COL6A3, TMSB4X, CAMK1G, NECAP2, OR11A1, MROH8, RFX4, STAR, G6PC1, EEF1AKMT1, PCYOX1, FRMPD2B, RTL8B, EML2, TMEM191A, ARTN, PKP2, OR2A20P, CLUH, MPI, SCX, GDF1, MIR7-3HG, SPICE1, GCK, RNU4-1, AMY1B

ANDERSON_BLOOD_CN54GP140_ADJUVANTED_WITH_GLA_AF_AGE_18_45YO_6HR_DN
Genes down-regulated in blood 6hr vs 0hr in adults (18-45) after exposure to CN54gp140 adjuvanted with GLA-AF , time point 6H , administered i.m. Source: Suppl Table 2.
63 genes: HRH1, PSENEN, PDRG1, DDX19A, PRDM9, GMPPB, ACTRT1, ZNF580, FKBP5, PTK6, RELL1, SAP30, IRF3, MYG1, TSC22D3, DDIT4, ST13P4, SEPTIN5, R3HDM4, ITPRIPL1, ART1, FGF23, CRLF2, IDH3B, ATP6AP1L, SLC25A39, FCGR3A, EXOG, UBB, BDNF, CMTM3, LYL1, PRR5, B4GALT3, SLC35G6, OR51D1, SPRYD3, MED1, RGS10, UBXN6, HOXB6, GOLGA8M, DNA2, RFX5, GUK1, FRA10AC1, HMCES, C1QTNF2, PTPN7, IGHMBP2, SGCA, LSP1, TPRA1, KCNJ10, PMEPA1, MEGF10, TBC1D21, MEGF8, DPF1, GFRA4, UBL4A, SLC39A13, ATP1A3

ANDERSON_BLOOD_CN54GP140_ADJUVANTED_WITH_GLA_AF_AGE_18_45YO_6HR_UP
Genes up-regulated in blood 6hr vs 0hr in adults (18-45) after exposure to CN54gp140 adjuvanted with GLA-AF , time point 6H , administered i.m. Source: Suppl Table 2.
37 genes: AP1M2, ARLN, ATG3, BRD10, CCR2, CD1C, CIAO1, CREB1, FUT6, FUT8-AS1, ING3, IPP, KRR1, LYPLAL1, MIR25, MYOF, NALF2, NFKBIZ, OTP, PCYOX1, PHAX, PTGR2, PTPRO, RAB18, RAPSN, RASSF6, RPN2, SEM1, SLC25A51, SLC4A4, SLU7, SPTY2D1, TAF15, TMSB4X, UFSP2, ZBED8L, ZFYVE27

ANDERSON_BLOOD_CN54GP140_ADJUVANTED_WITH_GLA_AF_AGE_18_45YO_7DY_DN
Genes down-regulated in blood 7d vs 0hr in adults (18-45) after exposure to CN54gp140 adjuvanted with GLA-AF , time point 7D , administered i.m. Source: Suppl Table 2.
7 genes: PRKCZ, SMPD2, IDH3B, PAX2, UQCR10, NUDT16L1, PDXDC1

ANDERSON_BLOOD_CN54GP140_ADJUVANTED_WITH_GLA_AF_AGE_18_45YO_7DY_UP
Genes up-regulated in blood 7d vs 0hr in adults (18-45) after exposure to CN54gp140 adjuvanted with GLA-AF , time point 7D , administered i.m. Source: Suppl Table 2.
42 genes: TMSB4X, HBE1, ZNF320, RASSF6, KCTD7, HECA, ICA1L, TMEM191A, GGT2P, TAOK3, IFT70A, TMEM156, PCYOX1, FRMPD2B, BMP8B, SLC26A4-AS1, ALDH8A1, SOD2-OT1, DTNA, NME2, RAD51, SIGLEC6, ITM2B, CAMK2A, AMY1B, ZNF160, RFX4, SCX, ZNF568, GOLGA6L7, RPS6KA3, ING3, TMEM70, HTR2A, QNG1, IGFBP1, EXO5, ZNF93, STAR, CDK6, HSP90AA2P, RTL8B

ANDERSON_BLOOD_CN54GP140_ADJUVANTED_WITH_GLA_AF_AGE_18_45YO_HIGH_IGM_RESPONDERS_3DY_7D_DN
Genes down-regulated in blood 3d and 7d vs 0hr in adults (18-45) (high IgM responders) after exposure to CN54gp140 adjuvanted with GLA-AF , time point 3D, 7D combined (identical signatures) , administered i.m. Source: Results: Early BTM Signatures Induced in Whole Blood Post Vaccination Correlate with Later Serum Antibody Responses.
6 genes: KLRD1, IL2RB, NKG7, SLAMF7, TBX21, KLRB1

ANDERSON_BLOOD_CN54GP140_ADJUVANTED_WITH_GLA_AF_AGE_18_45YO_LOW_IGM_RESPONDERS_6HY_1DY_UP
Genes up-regulated in blood 6hr/1DY vs 0hr in adults (18-45) (low IgM responders) after exposure to CN54gp140 adjuvanted with GLA-AF , time point 6H/1DY combined (identical signature) , administered i.m. Source: Results: Early BTM Signatures Induced in Whole Blood Post Vaccination Correlate with Later Serum Antibody Responses.
5 genes: CAV1, KCNH1, KRTCAP2, SLC44A1, TXNDC15
